response to hydrogen sulfide
Mus musculus, Gene Ontology annotations

Any process that results in a change in state or activity of a cell or an organism (in terms of movement, secretion, enzyme production, gene expression, etc.) as a result of a hydrogen sulfide stimulus.

Identifier: GO:1904880
Synonyms: response to dihydridosulfur; response to sulfane
Parent terms: is a response to chemical
Child terms with annotated genes: cellular response to hydrogen sulfide (3)
Aspect: biological process
Evidence codes: IDA direct assay; IMP mutant phenotype

Genes annotated directly (2):
- Abcc9 (ATP-binding cassette, sub-family C member 9): acts upstream of or within, IMP PMID:21421823
- Cnga2 (cyclic nucleotide gated channel alpha 2): involved in, IDA PMID:34186026

Further genes annotated to more specific terms (3):
- Kdr (kinase insert domain protein receptor)
- Pink1 (PTEN induced putative kinase 1)
- Prkn (parkin RBR E3 ubiquitin protein ligase)
